Term: myeloma cell
Species: Rattus norvegicus
Database: TISSUES (Jensen lab), knowledge channel; confidence from 1 to 5
Description: A primary tumor cell of the bone marrow.
Identifier: BTO:0000898
Parent terms: is a bone marrow cancer cell
Aspect: BrendaTissueOBO

Genes annotated directly (1):
- Pkn2 (protein kinase N2): confidence 4, UniProtKB-RC
